Transcription factor: FOXG1 (forkhead box G1)
Species: Homo sapiens
Database: ChEA3 tissue library, brain
Content: genes co-expressed with the factor in samples of this tissue

Co-expressed genes (300):
BCL11A, NFIA, LHX2, TCF4, NFIB, SYNE2, PHIP, CREB5, HEY1, MPPED2, BCL11B, TBR1, EMX1, SOX9, KAT6B, NEUROD6, NR2E1, ALPK1, FEZF2, ARX, ZNF292, H3-3B, NXNL2, FZD8, ETNK1,
RP11-749H20.3, ARRDC3, TOB1, REXO1L1P, ASTN2, CFAP69, MIR9-1HG, NEUROG2, SLCO5A1, DMRTA2, STMN1, ZFPM2, TIGD1, TECRL, ZDHHC13, SOX11, HTN1, DPYSL2, TRAPPC3L, BNIP3L, PUM2, PTBP2, INHBB, CCND2, KCNE4,
HDAC9, ZNF471, WTAP, SLC5A1, MARCKS, KLHL28, PGAP1, DMRT3, EMX2, AEBP2, AP002962.1, MCTP2, CLK1, EIF4EP1, RBBP4, DELEC1, DPY19L2, POGZ, CTD-2554C21.2, INTU, SETBP1, FRK, FCRL5, AGO3, CHD9,
CCDC169, UGT2A1, XAF1, THUMPD1, IQCF3, MAP1B, PARP15, RIMKLB, SREK1, LDHAL6CP, TPH2, SRSF10, ANKRD36C, RP11-646I6.3, ZC3H11D, SFRP1, GLCCI1, SRSF6, RP11-453N18.1, SLFN12L, LRRC3B, TFAP2C, CLN5, SHISA9, ORC4,
ADH4, MIPOL1, AC006042.8, PPIP5K2, CYSLTR1, EYS, EPHA5, RP1-76C18.1, RP11-673C5.1, TMEM212, CYSLTR2, SRGAP2, SPTLC3, LINC02898, MAB21L3, ZSCAN30, CELF2, RP11-153M7.3, TMEM182, BICD1, MARCHF6, SLA, PNISR, PHLDA1, DAB1,
RPAP2, KYNU, SSBP2, DOK5, CDON, KCNV1, GALR1, RP11-455G16.1, TEX35, SRSF3, FOS, TPRXL, LIPG, HNRNPH1, DYNAP, OGA, ARID2, ACSM2B, KMT2E, ZNF286B, RDH16, PRDM14, SOX5, SFT2D2, AKR1B15,
FSIP2, CEP15, DUSP10, PHACTR1, SLC22A25, EOMES, PTGR3, VNN3P, ATP10B, FAM171B, KLRD1, RP11-113D6.10, HECA, CCDC122, TOP2B, EZR, OPHN1, CPN2, IVNS1ABP, BAZ2B, TBL1XR1, MCOLN3, PPP6R3, RP11-307A17.2, MASP1,
ACVR2A, ZNF638, ARHGAP15, RBM39, SAXO6, ZNF518B, RP11-460G11.2, SYT14, MMS22L, GADL1, MYO3A, ZBTB10, IRF2BP2, EFCAB3, THOC2, ANKRD36, CASP2, B3GAT2, RBBP6, HP1BP3, LCOR, WDPCP, RBM25, SUCLG2P4, PRDM16,
EPM2AIP1, POTEC, KMT2C, TSC22D2, ZNF532, KIAA0825, ADAM32, FOXN2, SPEN, LRP8, STON2, ASB4, PRELID3B, SPATA6L, NHSL1, REV3L, FAT4, CSNK1A1, MID1, INSL6, PCMTD1, FAM241A, TMEM33, EPPIN, ZNF785,
PCMTD2, CSPG4P12, FAM111A, PDS5B, UGGT2, AKAP13, EFNB2, NIPBL, CTCFL, SLC25A36, STX8P1, NUDT3, RBM6, UHRF2, HMGB1, JAKMIP2, SOX4, ARID4A, TPTEP1, HTRA4, CEP95, SHPRH, AL023806.1, TCAF2, ZNF37A,
GCSAML, AMER2, NDST4, ANKLE1, CA5B, HTN3, FANCB, OCLN, NOL4, FBXO15, TLK1, HNRNPA0, MYLK3, LCLAT1, NLGN1, ALG10B, CEP170, ZNF286A, SMAD9, PLEKHA5, ATP5F1AP10, GABPB2, ARID1B, SULT1B1, DDX3Y,
ZNF451, SERTAD4, FAM228B, CNOT2, SPDYE16, PAFAH1B2, RP11-511I11.2, GRAMD4P3, IGFL4, GLYATL1, RAB11FIP2, FYB2, TOGARAM2, NKAIN3, POU3F3, HMGA2, SULT1E1, ZPBP2, ITGA2, PCDHA4, FOXO3, DUOX2, KMT2A, OLA1P3, KCNQ3
